Organism: Homo sapiens
Source: Harmonizome dataset HMDB Metabolites of Enzymes
Set type: metabolite
Association: protein-metabolite associations by manual literature curation
Measurement: association by literature curation

Genes (77):
PEMT, ATP11C, PLA2G15, PITPNA, PLA2G12B, ATP8B1, PLA2G4D, PLA2G4F, LPCAT3, PLA2G2A, PLA2G2F, ATP8B2, PLA2G2E, SGMS1, PLD6, PLD1, PLA2G6, PCYT1A, ATP8B4, PLD4, ATP8B3, BDH1, ATP10A, ATP10D, PLA2G12A,
PEBP4, PLA2G4E, PLD2, PLA2G3, PITPNM1, PCYT1B, ATP9A, ABCB4, PLA2G2C, PLD3, CLC, PLA2G2D, CHPT1, ARFGAP1, APOA5, LRAT, PLSCR2, PLB1, PLA2G4C, CEPT1, ATP8A2, PCTP, PLTP, PLSCR3, PLSCR4,
PITPNB, PITPNM3, PLA2G1B, LPCAT2, PEBP1, LCAT, PNPLA6, PLA2G4B, SCGB1A1, PLCD3, ATP8A1, LYPLA1, PLA2G10, PLA2G4A, ATP11B, CHKA, PLSCR5, SGMS2, ATP11A, PITPNM2, LYPLA2, LPCAT1, ATP10B, PLSCR1, PTDSS1,
MOGAT2, PLA2G5

Set: PC(16:0/20:2(11Z,14Z))
Link: http://www.hmdb.ca/metabolites/HMDB07979
